Relations of Homo sapiens SPMIP5 in curated interaction databases, through Pathway Commons

SPMIP5 interacts with ANKRD11 (IntAct/BioGRID) [PMID 32296183]; BCAS2 (IntAct/BioGRID) [PMID 32296183]; CCDC51 (BioGRID) [PMID 33961781]; FNDC3B (IntAct/BioGRID) [PMID 32296183]; GPSM3 (IntAct/BioGRID) [PMID 32296183]; JMJD4 (BioGRID) [PMID 33961781]; KIF3A (BioGRID) [PMID 33961781]; MKRN3 (IntAct/BioGRID) [PMID 32296183]; MYOZ3 (IntAct/BioGRID) [PMID 32296183]; RIMOC1 (BioGRID) [PMID 33961781]; SPG21 (IntAct/BioGRID) [PMID 32296183]; TDP2 (BioGRID) [PMID 33961781]; TEX11 (IntAct/BioGRID/HPRD) [PMID 16189514]; WDHD1 (BioGRID) [PMID 33961781].